# phosphatidylinositol 3-kinase complex, class III, type I

Organism: Dictyostelium discoideum
Source: Gene Ontology annotations
Aspect: cellular component
Evidence codes: IBA biological aspect of ancestor

A class III phosphatidylinositol 3-kinase complex that is involved in autophagy. In budding yeast, this complex consists of Vps30p, Vps34p, Apg14p and Vps15p.

Genes annotated directly: part of, IBA (5):
atg6A, atg6B, DDB_G0280813, pikE, vps15

Identifier: GO:0034271
Synonyms: autophagy-specific phosphatidylinositol 3-kinase (PtdIns3K) complex
Parent terms: is a phosphatidylinositol 3-kinase complex, class III
